M14.43
Homo sapiens, BloodGen3 blood transcription modules

Module aggregate: A3
Method: co-expression across 16 blood transcriptome conditions

Genes (18):
- SEPTIN6
- CD84 (CD84 molecule)
- DDX27 (DEAD-box helicase 27)
- DFFA (DNA fragmentation factor subunit alpha)
- GMEB1 (glucocorticoid modulatory element binding protein 1)
- IKZF1 (IKAROS family zinc finger 1)
- LOC642333
- PCYOX1 (prenylcysteine oxidase 1)
- PDPR (pyruvate dehydrogenase phosphatase regulatory subunit)
- SCAF4 (SR-related CTD associated factor 4)
- SLC25A36 (solute carrier family 25 member 36)
- SLFN5 (schlafen family member 5)
- SLTM (SAFB like transcription modulator)
- TENT4B (terminal nucleotidyltransferase 4B)
- TESPA1 (thymocyte expressed, positive selection associated 1)
- TTC17 (tetratricopeptide repeat domain 17)
- ZNF234 (zinc finger protein 234)
- ZNF275 (zinc finger protein 275)
